anion transport
Mus musculus, miEAA, miRPathDB GO Biological process mature

microRNAs (9):
- mmu-miR-148b-3p
- mmu-miR-152-3p
- mmu-miR-1960
- mmu-miR-1983
- mmu-miR-1b-3p
- mmu-miR-3097-5p
- mmu-miR-412-3p
- mmu-miR-471-3p
- mmu-miR-582-5p
